Organism: Rattus norvegicus
Source: Gene Ontology annotations
Aspect: cellular component
Evidence codes: ISO sequence orthology; ISS sequence or structural similarity

Genes annotated directly (1):
- Bax (BCL2 associated X, apoptosis regulator): part of, ISS; ISO

Genes annotated directly: part of, ISO (7):
Bcl2l11 Mcl1 Pmaip1 Bik Bcl2l2 Bak1 Bcl2l1

Further genes annotated to more specific terms (2):
Bad Bcl2

GO term: Bcl-2 family protein complex
A protein complex that consists of members of the Bcl-2 family of anti- and proapoptotic regulators. Bcl-2 proteins respond to cues from various forms of intracellular stress, such as DNA damage or cytokine deprivation, and interact with opposing family members to determine whether or not the caspase proteolytic cascade should be unleashed.
Identifier: GO:0097136
Parent terms: is a protein-containing complex
Child terms with annotated genes: BAD-BCL-2 complex (2); BIM-BCL-xl complex (1); BIM-BCL-2 complex (1); BAX complex (1); BAK complex (2); BCL-2 complex (1)
